Organism: Mus musculus
Source: Mouse Genome Informatics, Mammalian Phenotype annotations of single-gene genotypes

Genes whose perturbation gives this phenotype (32):
- nmf418: nmf418/nmf418
- Grm1 (glutamate receptor, metabotropic 1): Grm1<crv4>/Grm1<crv4> PMID:16964410
- Cntnap1 (contactin associated protein-like 1): Ccr10/Cntnap1<tm1Bhat>/Ccr10/Cntnap1<tm1Bhat> PMID:11395000; Cntnap1<tm1Bhat>/Cntnap1<tm1Bhat> PMID:16551741
- Reln (reelin): Reln<rl-6J>/Reln<rl-6J>
- Atcay (ATCAY kinesin light chain interacting caytaxin): Atcay<ji>/Atcay<ji>
- nmf347: nmf347/nmf347
- Kcnv1 (potassium channel, subfamily V, member 1): Kcnv1<vibe>/Kcnv1<vibe>
- nmf242: nmf242/nmf242
- Cacna1a (calcium channel, voltage-dependent, P/Q type, alpha 1A subunit): Cacna1a<tm1Hssh>/Cacna1a<tm1Hssh> PMID:10611370
- Htra2 (HtrA serine peptidase 2): Htra2<mnd2>/Htra2<mnd2> PMID:12009762
- Dync1h1 (dynein cytoplasmic 1 heavy chain 1): Dync1h1<Cra1>/Dync1h1<+> PMID:12730604; Dync1h1<Loa>/Dync1h1<+> PMID:12730604
- Hmx2 (H6 homeobox 2): Hmx3/Hmx2<tm3Tlu>/Hmx3/Hmx2<tm3Tlu> PMID:15363417
- Glra1 (glycine receptor, alpha 1 subunit): Glra1<spd-ot>/Glra1<spd-ot> PMID:11742725; Glra1<m1Cpai>/Glra1<m1Cpai> PMID:28724750
- Hoxa1 (homeobox A1): Hoxa1<tm1Ipc>/Hoxa1<tm1Ipc> PMID:1680563
- Agrn (agrin): Agrn<nmf380>/Agrn<nmf380>
- Glrb (glycine receptor, beta subunit): Glrb<spa>/Glrb<spa> PMID:4323808
- Ccr10 (C-C motif chemokine receptor 10): Ccr10/Cntnap1<tm1Bhat>/Ccr10/Cntnap1<tm1Bhat> PMID:11395000
- Hydin (HYDIN, axonemal central pair apparatus protein): Hydin<hy3>/Hydin<hy3>
- Arx (aristaless related homeobox): Arx<tm1.1Ics>/Y PMID:29659809
- Grid2 (glutamate receptor, ionotropic, delta 2): Grid2<ho-16J>/Grid2<ho-16J>; Grid2<ho-8J>/Grid2<ho-8J>
- Slc6a5 (solute carrier family 6 (neurotransmitter transporter, glycine), member 5): Slc6a5<m1J>/Slc6a5<m1J> PMID:22272310
- Tfap2b (transcription factor AP-2 beta): Tfap2b<tm1Rbu>/Tfap2b<tm1Rbu> PMID:12695560
- Hmx3 (H6 homeobox 3): Hmx3/Hmx2<tm3Tlu>/Hmx3/Hmx2<tm3Tlu> PMID:15363417
- Hoxc8 (homeobox C8): Hoxc8<tm1Phb>/Hoxc8<tm1Phb> PMID:1348969
- Dst (dystonin): Dst<dt-38J>/Dst<dt-38J>
- nmf161: nmf161/nmf161
- Usp14 (ubiquitin specific peptidase 14): Usp14<nmf375>/Usp14<nmf375>
- Clcn1 (chloride channel, voltage-sensitive 1): Clcn1<adr-mto7J>/Clcn1<adr-mto7J>; Clcn1<adr-mto8J>/Clcn1<adr-mto8J>
- Gan (giant axonal neuropathy): Gan<tm1Yany>/Gan<tm1Yany> PMID:16565160
- Ppt2 (palmitoyl-protein thioesterase 2): Ppt2<tm1Hof>/Ppt2<tm1Hof> PMID:14528005
- nmf356: nmf356/nmf356
- Lama2 (laminin, alpha 2): Lama2<dy-7J>/Lama2<dy-7J>; Lama2<tm1Stk>/Lama2<tm1Stk> PMID:9326364

Further genes annotated to more specific terms (41):
skimp, Itpr1, Ppargc1a, Cstb, Cit, Ryr1, Atxn7, Pcmt1, Bsn, Sgce, Npas4, Cacnb4, Scn8a, Cacna2d2, Ppt1, Gabra1, Kcnj11, Efhc1, Nhlrc1, epf, Kcna1, nur15, Eml1, Hgs, d-58H,
Snap25, nur16, Nrp2, nmf391, Myo5a, Plaur, Neu1, Gad2, Slc7a10, Epm2a, Gabrg2, Nmf31, nur33, Kcnq1, Kcnc2, Aldh5a1

Phenotype: muscle spasm
an involuntary and often painful muscle contraction or cramps having a number of causes ranging from nutritional deficiency to serious nervous system conditions
Identifier: MP:0000743
Synonyms: muscle spasms
Parent terms: is a muscle twitch
Child terms with annotated genes: myoclonus (32); opisthotonus (9); muscle tetany (1); emprosthotonos (1); facial muscle spasm (2)
